Organism: Mus musculus
Source: Mouse Genome Informatics, Mammalian Phenotype annotations of single-gene genotypes
Further genes annotated only to more specific terms: 1763

Genes whose perturbation gives this phenotype (8):
- Ang (angiogenin, ribonuclease, RNase A family, 5): Ang<tm1Dats>/Ang<tm1Dats> PMID:27518564
- Bmi1 (Bmi1 proto-oncogene, polycomb ring finger): Bmi1<tm1Brn>/Bmi1<tm1Brn> PMID:18366140
- Kitl (kit ligand): Kitl<tm1.1Sjm>/Kitl<tm1.1Sjm> PMID:22281595; Kitl<tm2.2Sjm>/Kitl<+> PMID:22281595
- Phf19 (PHD finger protein 19): Phf19<tm1.1Ldc>/Phf19<tm1.1Ldc> PMID:32821835
- Rpl27a (ribosomal protein L27A): Rpl27a<Sfa>/Rpl27a<+> PMID:21674502
- Runx1 (runt related transcription factor 1): Runx1<tm1.1(RUNX1*)Homy>/Runx1<tm1.1(RUNX1*)Homy> PMID:20647008
- Tifab (TRAF-interacting protein with forkhead-associated domain, family member B): Tifab<tm1.1Dsta>/Tifab<tm1.1Dsta> PMID:26458771; Tifab<tm1.1Dsta>/Tifab<+> PMID:26458771
- Tnrc6a (trinucleotide repeat containing 6a): Tnrc6a<Gt(XE786)Byg>/Tnrc6a<Gt(XE786)Byg> PMID:22187428

Phenotype: decreased hematopoietic cell number
fewer than expected number of cells of the hematopoietic lineage
Identifier: MP:0011182
Synonyms: decreased haematopoietic cell number
Parent terms: is a abnormal hematopoietic cell number
Child terms with annotated genes: decreased leukocyte cell number (1334); decreased hematopoietic stem cell number (56); pancytopenia (23); decreased dendritic cell number (74); decreased myeloid cell number (576)
